Ecchymosis
Homo sapiens, DisGeNET, all sources

UMLS: C0013491
Class: Pathologic Function

Score 0.1 to 0.3 (41):
- CALR (calreticulin)
- F2 (coagulation factor II, thrombin)
- F13A1 (coagulation factor XIII A chain)
- F13B (coagulation factor XIII B chain)
- GGCX (gamma-glutamyl carboxylase)
- GP1BA (glycoprotein Ib platelet subunit alpha)
- GP1BB (glycoprotein Ib platelet subunit beta)
- IFNG (interferon gamma)
- ITGA2 (integrin subunit alpha 2)
- ITGA2B (integrin subunit alpha 2b)
- ITGB3 (integrin subunit beta 3)
- JAK2 (Janus kinase 2)
- MPL (MPL proto-oncogene, thrombopoietin receptor)
- NPM1 (nucleophosmin 1)
- NUMA1 (nuclear mitotic apparatus protein 1)
- PML (PML nuclear body scaffold)
- PRF1 (perforin 1)
- PRKAR1A (protein kinase cAMP-dependent type I regulatory subunit alpha)
- RARA (retinoic acid receptor alpha)
- STAT3 (signal transducer and activator of transcription 3)
- STAT5B (signal transducer and activator of transcription 5B)
- TBXA2R (thromboxane A2 receptor)
- TBXAS1 (thromboxane A synthase 1)
- TERC (telomerase RNA component)
- TERT (telomerase reverse transcriptase)
- ZBTB16 (zinc finger and BTB domain containing 16)
- GFI1B (growth factor independent 1B transcriptional repressor)
- AIP (AHR interacting HSP90 co-chaperone)
- USP8 (ubiquitin specific peptidase 8)
- ADAMTS13 (ADAM metallopeptidase with thrombospondin type 1 motif 13)
- SBDS (SBDS ribosome maturation factor)
- GP6 (glycoprotein VI platelet)
- TET2 (tet methylcytosine dioxygenase 2)
- BCOR (BCL6 corepressor)
- P2RY12 (purinergic receptor P2Y12)
- NABP1 (nucleic acid binding protein 1)
- TBL1XR1 (TBL1X/Y related 1)
- FIP1L1 (factor interacting with PAPOLA and CPSF1)
- CHST14 (carbohydrate sulfotransferase 14)
- CD109 (CD109 molecule)
- IRF2BP2 (interferon regulatory factor 2 binding protein 2)
